# brachydactyly type A2

Organism: Rattus norvegicus
Source: Rat Genome Database disease ontology annotations
Evidence codes: ISO sequence orthology; ISS sequence or structural similarity

A brachydactyly characterized by autosomal dominant inheritance of malformations of the middle phalanx of the index finger and anomalies of the second toe that has material basis in heterozygous mutation in the BMPR1B gene on chromosome 4q or in the GDF5 gene on chromosome 20q11 or heterozygous duplication in a regulatory element of BMP2 on chromosome 20p12.

Genes annotated directly (3):
- Bmp2 (bone morphogenetic protein 2): ISO from CTD; ISO from OMIM; ISO from ClinVar PMID:25741868
- Bmpr1b (bone morphogenetic protein receptor type 1B): ISO from CTD; ISO from OMIM; ISO from ClinVar PMID:14523231
- Gdf5 (growth differentiation factor 5): ISO from CTD; ISO from OMIM; ISO from ClinVar PMID:12121354; 1 more

Identifier: DOID:0110965
Synonyms: BDA2; brachymesophalangy 2; brachymesophalangy II; Mohr-Wriedt type brachydactyly
Parent terms: is a brachydactyly; is a autosomal dominant disease
